microRNA set: post-embryonic eye morphogenesis (GO:0048050)
Species: Homo sapiens
Database: miEAA, GO Annotations indirect mature

microRNAs (36):
hsa-miR-1-3p, hsa-miR-125b-5p, hsa-miR-1287-5p, hsa-miR-133a-3p, hsa-miR-18a-3p, hsa-miR-192-5p, hsa-miR-2114-5p, hsa-miR-215-5p, hsa-miR-29a-3p, hsa-miR-29b-3p, hsa-miR-29c-3p, hsa-miR-302a-3p, hsa-miR-302b-3p, hsa-miR-302c-3p, hsa-miR-302d-3p, hsa-miR-302e, hsa-miR-30a-5p, hsa-miR-3135b, hsa-miR-338-5p, hsa-miR-372-3p, hsa-miR-373-3p, hsa-miR-4454, hsa-miR-4707-3p, hsa-miR-486-5p, hsa-miR-512-3p,
hsa-miR-519a-3p, hsa-miR-519b-3p, hsa-miR-519c-3p, hsa-miR-520a-3p, hsa-miR-520b-3p, hsa-miR-520c-3p, hsa-miR-520d-3p, hsa-miR-520e-3p, hsa-miR-6128, hsa-miR-6778-3p, hsa-miR-767-5p
